Organism: Homo sapiens
Source: Harmonizome dataset Pathway Commons Protein-Protein Interactions
Set type: interacting protein
Association: protein-protein associations from low-throughput or high-throughput protein-protein interaction data
Measurement: association by data aggregation

Genes (7):
UBC, PDHX, PRKCD, DLAT, PDHA1, DLD, PDHB

Set: PDP2
pyruvate dehyrogenase phosphatase catalytic subunit 2.  (NCBI Entrez Gene Database, 57546)
Link: http://www.ncbi.nlm.nih.gov/gene/57546
